thymocyte migration
Bos taurus, Gene Ontology annotations

The movement of a thymocyte through distinct intrathymic niches (e.g. medulla, cortex), where it receives a unique set of developmental cues required for T-cell development.

Identifier: GO:0072679
Synonyms: thymic lymphocyte migration
Parent terms: is a T cell migration
Aspect: biological process
Evidence codes: IBA biological aspect of ancestor; IEA electronic annotation; ISS sequence or structural similarity

Genes annotated directly (2):
- CCL20 (C-C motif chemokine ligand 20): involved in, IEA; ISS
- CCR6 (C-C motif chemokine receptor 6): involved in, IBA
